Organism: Danio rerio
Source: Gene Ontology annotations
Aspect: biological process
Evidence codes: IEA electronic annotation

Genes annotated directly (1):
- slc7a11 (solute carrier family 7 member 11): involved in, IEA

Further genes annotated to more specific terms (8):
si:ch211-283g2.1, si:dkey-202g17.3, slc1a2b, slc38a2, slc3a2a, slc6a14, slc7a1a, slc7a2

GO term: amino acid import across plasma membrane
The directed movement of an amino acid from outside of a cell, across the plasma membrane and into the cytosol.
Identifier: GO:0089718
Synonyms: amino acid import into cell
Parent terms: is a amino acid transmembrane transport; is a import across plasma membrane
Child terms with annotated genes: L-arginine import across plasma membrane (2); L-glutamate import across plasma membrane (1); serine import across plasma membrane (1); L-leucine import across plasma membrane (2); L-glutamine import across plasma membrane (1); glycine import across plasma membrane (2); L-alanine import across plasma membrane (2); proline import across plasma membrane (1)
